Organism: Xenopus tropicalis
Source: Gene Ontology annotations
Aspect: biological process
Evidence codes: IEA electronic annotation

Genes annotated directly: acts upstream of or within, IEA (4):
LOC100485551, spire2, fmn1, spire1

Further genes annotated to more specific terms (13):
arpc1b, arpc2, washc1, arpc3, arpc5, actr3, whamm, arpc4, arpc1a, actr2, LOC100488540, arpc5l, jmy

GO term: actin nucleation
The initial step in the formation of an actin filament, in which actin monomers combine to form a new filament. Nucleation is slow relative to the subsequent addition of more monomers to extend the filament.
Identifier: GO:0045010
Synonyms: actin filament nucleation
Parent terms: is a actin filament organization
Child terms with annotated genes: Arp2/3 complex-mediated actin nucleation (13); 'de novo' actin filament nucleation (1)
